Organism: Rattus norvegicus
Source: Alliance of Genome Resources disease annotations
Evidence codes: IEA electronic annotation; IEP expression pattern

Associated genes (10):
- Tp73 (tumor protein p73): marker via orthology, IEA based on TP73 (Hsa)
- Cdkn2b (cyclin-dependent kinase inhibitor 2B): marker via orthology, IEA based on CDKN2A (Hsa)
- Esr1 (estrogen receptor 1): marker via orthology, IEA based on ESR1 (Hsa)
- Chek2 (checkpoint kinase 2): implicated via orthology, IEA based on CHEK2 (Hsa)
- Tp53 (tumor protein p53): marker, IEP PMID:30514679 | marker via orthology, IEA based on TP53 (Hsa)
- Mlh1 (mutL homolog 1): marker via orthology, IEA based on MLH1 (Hsa)
- Msh2 (mutS homolog 2): marker via orthology, IEA based on MSH2 (Hsa)
- Cdkn2a (cyclin-dependent kinase inhibitor 2A): marker via orthology, IEA based on CDKN2A (Hsa)
- Esr2 (estrogen receptor 2): marker via orthology, IEA based on ESR2 (Hsa)
- Fhit (fragile histidine triad diadenosine triphosphatase): marker via orthology, IEA based on FHIT (Hsa)

Further genes annotated to more specific terms (16):
Akt1, RT1-Db2, Nos3, Il1b, Mbl2, Cdc25c, Mmp13, RT1-Bb, Sfn, Cdc25a, RT1-CE16, Cdc25b, Tnf, RT1-Db1, Sfnl1, RT1-B

Disease: vulvar disease
A female reproductive system disease that is located in the vulva.
Identifier: DOID:2059
Synonyms: vulvar diseases
Parent terms: is a female reproductive system disease
Child terms with annotated genes: vulvitis (3); Vulvar Neoplasms (13)
